GATA6 (GATA binding protein 6)
Homo sapiens, ChEA3, ReMap ChIP-seq library

Content: genes near the strongest ChIP-seq peaks of the factor, merged over experiments

Putative targets (1453):
KRAS, DLGAP1-AS2, MIR5189, HES1, DLGAP1-AS1, FGFR2, KRT18, MT-TR, MT-ND4L, MT-ND4, MT-ND3, MT-TG, MT-TH, MT-TS2, MT-TL2, MT-ND5, MT-CO3, MT-ATP6, MT-ATP8, MT-TK, MT-CO2, MT-TD, MT-TS1, KRT8, MT-CO1,
MT-TY, MT-TC, MT-TN, MT-TA, MT-TW, MT-ND6, MT-TE, MT-CYB, ZFPM1, MT-ND2, MT-TM, MT-TQ, MT-TI, MT-ND1, MT-TL1, WWC1, MT-TT, MT-TP, RN7SL215P, MT-RNR2, RHPN2, MT-TV, TNRC18, PARD6B, MT-RNR1,
MT-TF, GATA6, GATA6-AS1, LINC00543, ELF3-AS1, LINC00477, RNU6-702P, ELF3, MYH9, ADD3, RIPOR3, ABALON, RN7SL38P, TMBIM1, LINC02489, ETFRF1, H3C2, DNAI7, H2AC4, BCAT1, CREB3L1, CDC42EP4, CDX2, SOX5, CCDC34,
MIR6740, LINC02909, H4C2, ATP5F1EP2, BCL2L1, MGST2, CASC11, MYC, RNU6-1128P, LINC02038, GPATCH1, EHF, H2BC3, S100A10, H3C3, IRAG2, SYTL2, VILL, TAGLN2, H4C1, MIR1288, LINC00880, H3C1, GPR137, CXADR,
BCL3, SNORA14A, SH3RF2, RN7SKP167, HINT3, BAD, EPHA2, CEBPA-DT, CEBPA, MIR6513, RNU6ATAC20P, PPP1R15A, COLCA1, TM4SF1, TM4SF1-AS1, KLF5, FLNB, LAMA5, MIR4491, CHKA, BAHCC1, H1-1, CIRBP, MYEOV, KCNK4,
ACTN4, RN7SL163P, CPSF1, ZMYND8, RNU6-128P, HK2, GPRC5A, LGALS3, ADD3-AS1, MIDN, AMPD3, PLEKHA4, ADM, MIR6849, LAMA5-AS1, MIR1234, LGALS4, LIMK2, PKDCC, METTL27, CATSPERZ, CLDN4, ACTB, ZNF503, MIR6124,
SLC2A1, SLC39A4, MALAT1, SLC2A1-DT, ZNF503-AS2, CIRBP-AS1, RNU7-55P, MIR7846, TNFRSF1B, MIR8085, CANT1, SDC4, BNIP5, HEXB, HNF1A-AS1, ESRRA, SH3RF1, C6orf132, ARRB1, C1orf116, IGSF9, HOXB3, HOXB6, ENC1, LIFR,
GPT, HNF1A, RN7SKP237, ZFP36L1, H3C4, POU2AF3, H2AC7, H2BC7, MIR4740, H4C5, LINC01186, CLIP2, SLC33A2, MIR939, ATP5F1D, IRF2BP2, ID1, MIR3619, H4C4, H1-2, KLF6, APOBEC2, RNF208, MIR3193, PRR15L,
RNU4ATAC14P, CEACAM16, ST3GAL2, PFKFB2, MACC1, CYSRT1, QSOX1, EHD1, IRS1, ARMC7, ATP9A, HOXB8, TSPAN8, MIR3190, BBC3, MAGI1-IT1, RNF224, LINC01948, PDCD4, FOSL2, LGR5, MIR1825, PRR34, CDCA3, USP5,
MIRLET7BHG, ECH1, SBF2, PRR34-AS1, PDCD4-AS1, RNU6-23P, PLLP, LINC01819, FAM174C, LINC01153, RN7SL718P, MOGS, MIR32, ARID3A, SLC34A3, BANF2, CD55, GPR37L1, MIR192, CFAP45, GPN2, LAMB1, ATP1B1, MIR4259, MIR194-2,
LGALS3BP, CBARP, FUT2, LINC02324, NEAT1, NDOR1, TMEM203, CDK5RAP3, F11R, MIR3150BHG, H2BC8, MIR3150B, TPRN, RAP2B, H2AC8, MIR5684, LGALS2, NUDT9, RDX, VPS28, COL4A2-AS1, RPS21, WBP1, JUNB, TMC5,
TRMT112, PRDX5, PLEK2, SLC25A13, CYP2S1, NR5A2, MRPL53, BICRA-AS1, CASC19, UPK2, RNU6-140P, MIR612, PLCB3, CAPN2, SPINK1, CYSTM1, RNU7-14P, KRT19, BCL9L, HEXIM1, ESRP2, RECQL4, FABP6, IRF8, RNF43,
LRRC14, MIR4492, MAL2, RNU6-384P, MIR194-2HG, B4GAT1, TNS3, INO80B-WBP1, INO80B, TSPO2, KRT15, ZMIZ1-AS1, BRMS1, ZBTB7B, NUDC, SHC1, CKS1B, H3C6, GPATCH3, SMAD3, MIR4258, LINC01004, DOCK5, PNKD, NHSL3,
AAMP, LINC01011, NQO2, UGT1A6, ZMIZ1, ACOX1, TEN1-CDK3, TEN1, COG1, FLAD1, MTUS1, KMT2E, KLF3, KLF3-AS1, WWC2, WWC2-AS2, SALL4, KMT2E-AS1, SLC16A5, RNPEP, PEDS1, PEDS1-UBE2V1, IER2, MIR26A1, LGALS7B,
STX10, CDC42EP1, GASK1B, LENEP, PLA2G15, MIR661, SLC9A2, PKP2, RNU6-880P, PDLIM1, PRAG1, RNF185-AS1, ETFB, FRMD8, BBOX1-AS1, DDX47, PPP1R14B, HOXB9, UNC5CL, HOXB5, TLCD5, MIR3925, RNU7-45P, LINC00184, ZNF703,
LINC01605, HNRNPL, RHOF, RN7SKP21, FOS, HM13-AS1, NR1D1, ARHGAP45, LIPH, SLC25A45, HOXC6, MIR1204, SLAMF9, MIR4758, SNORD118, H1-3, MIR196A2, LINC01348, TMEM107, TUBB4B, GASK1B-AS1, CCDC88B, TLCD1, LINC01089, HRC,
HOXC9, MIR7155, EZR, PPP1R16A, ABCA7, MIR6773, LINC01273, SALRNA1, HOXC-AS3, MIR26B, HOXC10, NEK8, RIN1, SETD1B, RNU6-171P, SLC7A7, RRBP1, MRPL52, FOXA2, IQCJ-SCHIP1-AS1, TLE3, MIR6510, RNU6-532P, C1QTNF1, SSPN,
MIR6893, BAMBI, LINC01836, NTN5, APOA4, FOXH1, RNU1-70P, NAIF1, TPI1, SLC25A25, CLDND2, MIR326, PVT1, HOXC-AS2, LRP5, RNU1-58P, EZR-AS1, LINC00899, TRPM4, PLCD3, NFYA, CTDSP1, PLEKHG6, SNORD4B, GNB3,
OAT, CFLAR, SNORD42A, FTH1, PLAUR, TMEM245, ADORA2A-AS1, TTC31, RN7SL688P, LIF-AS1, UGT1A5, KDM6B, RNU1-88P, CCDC142, HOXB-AS4, SNORD4A, ARHGEF12, ACBD4, SYS1, NAGLU, MLXIPL, RNF32-DT, LRMDA, RPS6KA4, APOC3,
TULP2, RNF32, TMEM88, SRSF1, LINC02453, ACSL3, TONSL-AS1, LINC01124, SP5, TP53I11, RN7SL734P, CNN2, FOXCUT, VAMP2, PLEKHG3, TMSB4X, LASP1, SSTR5, ZFP36, SSTR5-AS1, H4C16, TPX2, UPB1, RAB11FIP1, H4C6,
TINAGL1, SNORD42B, H2AJ, DACT2, PGCKA1, H2BC9, H3C7, PCDH1, FCSK, HOXC-AS1, PGC, SSNA1, RNU6-317P, PRKCI, PRDX2, ANAPC2, CYB5D1, SIX1, NUCB1, MIR4651, RNU6-958P, PER1, H4C7, CTSH, CDK3,
BHLHE41, RPL23A, C12orf43, GDF15, FOXC1, NR0B2, LYZ, EFNA4, URAD, SYS1-DBNDD2, LNCNEF, HEXIM2, RBBP8NL, RNU4-10P, MIR6750, ERLN, SLC6A19, BIN1, DCAF6, RNU6-607P, GALC, VTN, LINC00501, MIDEAS, HOTAIR,
OLMALINC, RAB34, GTF2I, RNU2-31P, IL17RE, MYLK-AS1, SCD, H3C8, TMEM160, EFNA3, MIR21, HNMT, MIR4530, FKBP2, DTX4, MPC2, HACD2, MBNL1-AS1, LIF, PHC3, H2BC10, ABCC3, NKG7, TSPAN15, KMT5C,
RNU6-1248P, RNU6-450P, DSP, PLEKHS1, LINC01358, SERPINB6, RELL1, TYRO3, ANKRD29, NECTIN1, CAPN5, FOXF2-DT, GACAT2, RNU6-1093P, FOXQ1, PSPH, CCT6A, RNU6-20P, LAMA3, BICRA, RNU6-2, CD44, PNPO, RN7SL272P, TENT5A,
RHOV, AGBL5-AS1, SP2-AS1, NT5C, KIFC2, GUCA1A, CABLES2, TMEM259, RNU6-835P, ERRFI1, ACVR1B, SMIM5, TRAF4, ZFTRAF1, H2BC6, TONSL, HOXC11, BEST1, H4C8, VIL1, CIMIP2A, MUS81, BORCS6, LINC02541, SNORA70H,
GRB7, RPAP1, LRRC24, CAPZA2, RN7SL346P, C9orf152, TERC, ERI1, MIR5694, ZNRF3, TGFBR2, ZG16B, ITLN1, PPP1R14A, EDN1, CFL1, ZNF217, SLC2A8, TMEM51-AS2, IGSF23, HNF4A-AS1, ZNF764, LINC00261, ZDHHC7, SNORA22B,
POLD4, SERP2, SUMF2, MIR196A1, ITGA6, NRP1, LRRC23, C1QTNF1-AS1, KISS1R, TMEM150B, SULT2B1, SNORA15, CFLAR-AS1, LINC01133, EPN1, PPP1R1B, HNF4A, ADD1, LINC02901, PLEKHG2, ZNF608, SLC2A2, GRAMD1A, APOA1-AS, RTKN,
TMED10, HSD17B2, RN7SL709P, SEBOX, SFN, NFE2, COPZ1, CLDN9, RN7SL39P, MMP15, WSB2, ST6GALNAC1, RNU6-1311P, PYGO2, MTCL1, XBP1, PLUT, RPLP2, ADAM15, PIDD1, MBNL2, EFNA2, EPB41L1, PNPLA2, TACR2,
CSRP3, SH3D19, CEBPB, SNORA52, LBR, SARM1, SLC25A22, RHOBTB3, RECQL5, ATP11A, CEBPG, SAP30BP, LRIG3, MIR639, RNASEH2A, PANO1, DNAJB1, ACTRT3, FRAT2, MIR200CHG, RASSF10, DUSP6, RN7SL499P, NCOA7-AS1, OSGEP,
PTBP1, APEX1, HOXB7, CBLC, MIR200C, SNORD38C, SEMA4B, MIR3189, CCAT2, MIR141, C1QTNF8, ATF7IP2, WDR6, CPA6, IGFL4, ACAP2-IT1, B3GNT3, MIR1237, NUP50-DT, NUP50, PYGB, MIR4505, TRIM7, CEBPB-AS1, TRUB2,
MIR1469, CREB3L3, MED24, SPIRE2, COQ4, SMG7, STPG3, NOP53, SMG7-AS1, HM13, MIR3131, ACSS1, PRICKLE4, PHB2, DCST1-AS1, EMG1, PTPRH, ALDH2, RNY3P11, SAE1, CRACR2B, RN7SL636P, DDB2, PTMA, FTL,
CCDC85C, GSTP1, SCARNA12, IGFL1, TECR, CLDN3, ZC3H4, C8orf82, CNNM3, MIR6749, SRGAP1, MIR3646, MIR1343, MYRF, FGF21, ZFP36L2, APOA1, PRMT2IP, ADORA2B, MIR4632, TRIM41, AHNAK, C20orf204, MISP, FUT1,
PNLDC1, MIR4638, TNFRSF12A, FZD5, HOXA4, MIR548C, PLAAT3, MMP14, C3orf52, FXYD1, MYNN, PPCDC, PKM, LGI4, HOXA-AS3, NR2F2-AS1, TMPO, RNU6-1067P, IHH, BAX, FXYD7, STPG3-AS1, RN7SKP249, TUFT1, CLDN6,
GPT2, HOXC8, SMAD5, MIR6887, SNORA24B, MIR4723, MIR6883, PRSS21, PPP1R15B, BTNL8, ACP2, TERF2, JAGN1, MIR548S, SLC7A6, ITPR3, SPTLC2, NR1H3, UGT1A7, WDR18, UNC93A, LINC01126, FANCA, APOA5, PROCA1,
STARD3, RN7SKP239, KIF13B, PDX1, POLR2E, SPRED2, CNNM3-DT, AGBL5-IT1, CPEB4, LINC01713, MIR554, MIR6827, TSEN2, NELFB, MIR425, ARL14, UGT1A4, NDUFAF3, FOXO3, TMPO-AS1, HOXA5, NR2F2, SPINT1-AS1, MIR4729, XXYLT1,
DCP1A, MIR191, RFC2, MIEN1, CEND1, TSKU, IL17RC, MEIS1, MEIS1-AS3, SLC27A4, SMAD5-AS1, SNORD23, THOC6, SLC39A14, RNA5SP151, P4HB, ARGLU1, SLC26A9, PIP4P1, HCFC1R1, RN7SL368P, SPINT1, SLC13A2, LINC02362, AMN1,
IFNLR1, ZNF747, SOAT1, PLA2G2E, LAMC1, LINC01553, TSPAN5, RNU6-1064P, CD151, EFEMP2, TMEM105, ZNRF3-AS1, COBL, MAP3K8, RNU6-609P, LINC01714, BCL6, ALAS1, TNIK, MED29, RNA5SP111, VPS18, BATF3, VMA12, PAF1,
RNU4-30P, POLDIP2, RNU6-253P, CA13, TFF1, MIR4659A, IER5, PRSS22, CITED2, MIX23, DENND4A, KLHL33, CTSE, FBXL18, PTK2B, ADAM9, RBIS, CTNND1, MIR1244-1, TM2D2, PLEKHA6, DALRD3, ARID5B, YOD1, MIR4469,
AFF1, MIR4660, GPR65, CERS6-AS1, ARHGDIA, GULP1, RN7SL79P, FABP5, RN7SL659P, TRIM35, FXYD3, LINC01220, CERK, KIF3B, TBC1D22A, LINC01132, THRA, NOSTRIN, PACSIN3, MIR6774, RNU6-882P, HOOK3, MAP3K2, RESF1, LINC01979,
FAM162A, VSIG10L, RNU6-560P, XXYLT1-AS1, RNU6-227P, RNY4P34, FBXL14, RNF170, MIR4653, EFNA1, ANXA11, AMOTL2, C1S, TMEM270, TBX6, TNS4, PRSS8, VEGFB, CLCF1, RNF145, RNU6-497P, OSBPL7, H2BC5, YPEL3, TSTD1,
LRP1, TMEM144, RNA5SP277, LINC01451, FUT4, PIWIL4, AP2S1, S100A16, MIR4728, C1GALT1, CARD10, DCST1, DCST2, DEGS2, KAT6B, CDH1, MYOF, PTPN6, RN7SL706P, ACTN1, SNORA3C, AGBL5, MIR6843, FRK, PAK4,
LINC01429, BEST2, AP1S1, KRT13, LINC02332, RNU6-10P, MIR3142HG, CLU, MIR760, CTSW, BCAR3, TMEM210, ACTN1-DT, CDK6, VGF, LGALS8, YEATS4, ZBTB7A, HSD17B1, LEKR1, PATJ, TNFRSF1A, LGALS7, STAT6, RNU7-1,
S100A6, LSR, ADCK5, CABLES1, TMEM219, HNRNPA1, ANKRD9, MIR561, RNU6-961P, BTBD18, PHF21A, CBX5, GPX4, IL22RA1, LEMD3, IRF2BP1, CCDC9, LRIG1, RNU6-519P, RN7SL140P, MAMSTR, FOXA3, PAG1, ANKRD13B, FLNB-AS1,
POFUT1, THAP2, ZNF469, TRIB3, C12orf57, UQCRHL, GHRHR, CD248, DEAF1, PLAGL2, SYMPK, FAT1, ITGA3, PCBP1-AS1, SPTSSA, SDC1, COX6B2, PIP5K1B, MIR6747, ZFC3H1, VSTM5, HOXA6, CASC8, U2AF2, MGST3,
SLC46A1, SPTAN1, LRRC26, S100A14, EGLN3, RNU5A-1, R3HDM4, MLLT3, UBB, STX3, DCBLD1, NTRAS, PSMD1, PDIK1L, RNA5SP429, LRP1-AS, GPR160, UBALD2, CFTR-AS1, BTG2-DT, H1-4, BTG2, RN7SL391P, UBE2H, PCBP1,
ZPR1, RNF121, SLC50A1, OST4, RNU6-797P, KITLG, GADD45A, CYMP-AS1, RNU7-107P, MICAL2, MIR3127, INPP1, LINC01900, MIR4692, BCYRN1, CORO2A, FXYD5, MNT, CERS2, MLPH, SLC27A5, NOP53-AS1, CACHD1, SNAI1, MIR3621,
LINC01342, AQP1, PCAT6, S100A5, RAB17, LINC01962, MRPS23, CLDN18, B3GNT5, RNU6-147P, SUPT4H1, ARAP1, MFNG, MRPL10, MATN4, RN7SL820P, CBR3-AS1, NEK2, LRRC46, LINC02219, IDH1-AS1, LUZP6, MIR5010, MIR4710, ASNSD1,
KDM5B, ITGB1-DT, VAMP5, TPD52L2, GEMIN7, MARK4, HIBCH, LINC00511, SKIDA1, LINC02905, LINC02205, PABIR1, STARD10, PRSS23, RPS25, FAM135A, MLLT10, P3H3, SSTR2, RNU1-117P, LINC00970, HSD17B11, SHH, LINC00857, CFAP65,
GPBAR1, UBE2V2, SLC38A2, TRAPPC4, ST6GALNAC4, DPM3, RNU7-137P, ZNF296, LRRC75A, NCCRP1, MIRLET7A3, BCAT2, KDM2B, H2AX, HOXB4, ARHGEF28, SLC25A25-AS1, ATXN1, IZUMO1, MGAT4B, DKK1, CCNL1, LYRM1, LINC00886, LINC00881,
DCUN1D3, ERI2, TMEM51, LTBR, EGLN3-AS1, WDR74, RNU2-2, MIR4648, PSAPL1, TMEM51-AS1, SNORD25, HSD17B14, RNF128, SNORD26, SNORD27, SNORD28, SNORD30, SNORD22, CSRP1, MIR10A, SNHG1, CEACAM6, SQSTM1, RNU1-7P, TBPL2,
PRKG1-AS1, SLC3A2, HOXA3, MIR3142, MAPKAPK3, LINC01978, SMAD7, ELF2, CARS2, DHDH, SEC24A, H4C12, PRKAA1, CISH, ZBTB45, RNPEPL1, RNA5SP382, MGAT2, HOXC4, ABCC5-AS1, NDST1-AS1, RPL36AL, MIR4714, RAD9A, GNE,
RNU6-1004P, RNY1P8, MIR642A, H2BC15, NDST1, TPM4, BSG, REPS1, FRAT1, TLR9, ING1, LBX2-AS1, FIBP, TM2D1, FHDC1, C9orf50, POGK, MAZ, PNP, INF2, RPS3, S100A1, FAM174B, PRRT2, SAR1B,
POLR2L, ANXA2, FRS3, E2F2, CHML, JUP, GLTPD2, EFNA5, KDM7A, KIF3C, SP3, KDM7A-DT, B4GALT1-AS1, DNAAF2, SLC40A1, RNU6-600P, GIT1, DAD1, SPHK2, S100Z, RPL18, TSPAN4, LBX2, B4GALT1, MIR4763,
MSL1, TFEB, RN7SL525P, RNU1-15P, H2AC15, VMO1, TTLL5, TRIM28, PIM1, SLC28A3, RNU6-1209P, RN7SKP180, SCNN1A, ANXA13, MIRLET7B, FAM187B, AP1S3, DNAJC4, NTMT1, LDLR, RNU6-563P, MB21D2, TMEM86B, SYCN, ANKMY1,
LINC01762, FSCN1, SNORD15A, ATP1B3-AS1, RNU6-66P, C19orf33, UACA, C2CD2L, ABHD15, S100A13, RBPJL, ABHD16B, CA11, RHOBTB2, NANOS3, DOP1B, RNU6-921P, OGDH, NUAK2, SEPTIN1, RAB10, CCDC85B, PBXIP1, JAML, SOX18,
ST6GALNAC6, CXXC5-AS1, CBFB, EVX1-AS, IRF2BPL, MRPL18, RASIP1, GATD1, S100A3, PAGR1, GPR161, MIR4745, LGMN, PABIR2, SNORD3J, TOB1, DHRS3, CIC, TCP1, RNF126, TCEA2, EEIG1, RFK, TRERF1, RN7SL2,
GRIN3B, SRSF3, GARIN5B, RPS10P7, EEF1G, RN7SL543P, PABIR3, WDR11-DT, AQP3, GDPD3, MIR4309, WDR11, CARINH, SLC45A4, EMILIN1, MCF2L-AS1, ANXA9, KCNN4, ASAP2, HMOX1, LAPTM4B, ZNF771, S100A4, SPRY4-AS1, FHOD1,
ARHGAP12, KRTCAP2, CHTOP, FDPS, ROCK2, DNAJC5, TBX3, EHD2, PPP4C, TRIM46, MMD, NARF-AS1, ABTB2, LRRC25, HSPG2, RNU6-952P, SCRN2, NUCB1-AS1, RNU2-51P, CIDEC, THBD, COX16, SLC37A4, FSAF1, NDUFV1-DT,
GNPAT, TP53I13, NDUFV1
